# Microphthalmos co-occurrent with congenital ocular coloboma

Organism: Homo sapiens
Source: DisGeNET, all sources
Class: Congenital Abnormality

Score 0.1 to 0.3 (1):
- C12orf57 (chromosome 12 open reading frame 57)

Score below 0.1, mostly text-mined (8):
TENM3, FAT1, HMGB3, OTX2, SOX2, TENM1, RAX, VSX2

UMLS: C4255043
